Organism: Homo sapiens
Source: Probes & Drugs

Targets (8):
- CA4 (carbonic anhydrase 4): biochemical pActivity 5.63
- CA2 (carbonic anhydrase 2): biochemical pActivity 4.49
- TRPA1 (transient receptor potential cation channel subfamily A member 1): biochemical pActivity 4.12
- TRPR: biochemical pActivity 4.6
- CA1 (carbonic anhydrase 1): biochemical pActivity 4.56
- CA3 (carbonic anhydrase 3): biochemical pActivity 4.75
- CA6 (carbonic anhydrase 6): biochemical pActivity 5.44
- AHR (aryl hydrocarbon receptor): cellular pActivity 4.66

Compound: INDOLE
